POLR3C (Homo sapiens): relations recorded in curated interaction databases

POLR3C interacts with ANKRD23 (IntAct/BioGRID) [PMID 32296183]; APP (BioGRID) [PMID 21832049]; ARID3A (BioGRID) [PMID 35831314]; BRD3 (BioGRID) [PMID 30554943]; BRD4 (BioGRID) [PMID 32416067]; CAMK2B (IntAct/BioGRID) [PMID 32296183]; CBX3 (BioGRID) [PMID 34079125]; CD2BP2 (BioGRID) [PMID 26344197]; CDK8 (IntAct/BioGRID) [PMID 29568061]; CEP44 (IntAct/BioGRID) [PMID 32296183]; CEP63 (IntAct/BioGRID) [PMID 25416956, 32296183]; CIT (BioGRID) [PMID 31586073]; COIL (IntAct/BioGRID) [PMID 32296183]; CRCP (IntAct/BioGRID) [PMID 26344197, 33558764, 33558766, 35271311]; CSNK2A1 (BioGRID) [PMID 35271311]; CSNK2A2 (BioGRID) [PMID 35271311]; DDA1 (BioGRID) [PMID 37689310]; DISC1 (IntAct/BioGRID) [PMID 32296183]; EFEMP1 (IntAct/BioGRID) [PMID 28514442, 33961781]; ENKD1 (IntAct/BioGRID) [PMID 32296183]; EP300 (BioGRID) [PMID 33742100]; GADD45B (IntAct/BioGRID) [PMID 28514442]; GOLGA2 (IntAct/BioGRID) [PMID 32296183]; GTF3C1 (BioGRID) [PMID 10373544]; GTF3C2 (BioGRID) [PMID 10373544].
POLR3C interacts with GTF3C3 (BioGRID) [PMID 10373544]; GTF3C4 (BioGRID/HPRD) [PMID 10373544, 10523658]; GTF3C5 (BioGRID) [PMID 10373544]; H2BC10 (BioGRID) [PMID 34079125]; H2BC4 (BioGRID) [PMID 34079125]; H2BC6 (BioGRID) [PMID 34079125]; H2BC7 (BioGRID) [PMID 34079125]; H2BC8 (BioGRID) [PMID 34079125]; HAUS1 (IntAct/BioGRID) [PMID 32296183]; INCA1 (IntAct/BioGRID) [PMID 32296183]; KATNBL1 (IntAct/BioGRID) [PMID 32296183]; KIAA0408 (IntAct/BioGRID) [PMID 32296183]; KLHL2 (IntAct/BioGRID) [PMID 32296183]; KPNA1 (IntAct/BioGRID) [PMID 32296183, 33961781]; KPNA2 (BioGRID) [PMID 33961781, 35271311]; KPNA3 (IntAct/BioGRID) [PMID 32296183]; KPNA5 (IntAct/BioGRID) [PMID 32296183]; KPNA6 (IntAct/BioGRID) [PMID 32296183]; KRT75 (IntAct/BioGRID) [PMID 32296183]; L3HYPDH (IntAct/BioGRID) [PMID 26186194, 28514442]; LMNA (IntAct/BioGRID) [PMID 29568061]; LZTS1 (IntAct/BioGRID) [PMID 32296183]; MAF1 (BioGRID) [PMID 33961781]; MYC (BioGRID) [PMID 30415952]; NCKIPSD (IntAct/BioGRID) [PMID 32296183].
POLR3C interacts with NOC4L (BioGRID) [PMID 22939629]; NUP50 (BioGRID) [PMID 34079125]; OGT (BioGRID) [PMID 32994395]; PAX6 (IntAct/BioGRID) [PMID 32296183]; PICK1 (IntAct/BioGRID) [PMID 32296183]; PLEKHA4 (BioGRID) [PMID 31091453]; PNMA5 (IntAct/BioGRID) [PMID 25416956]; POLR1A (BioGRID) [PMID 26344197]; POLR1C (IntAct/BioGRID) [PMID 22939629, 26344197, 28514442, 33558764, 33558766, 33961781 and 2 more]; POLR1D (IntAct/BioGRID) [PMID 26344197, 33558764, 33558766, 33961781, 35271311]; POLR2E (IntAct/BioGRID) [PMID 22939629, 28514442, 33558764, 33558766, 33961781, 35271311]; POLR2F (IntAct/BioGRID) [PMID 26496610, 33558764, 33558766, 33961781, 35271311]; POLR2H (IntAct/BioGRID) [PMID 26344197, 33558764, 33558766, 35271311]; POLR2K (IntAct/BioGRID) [PMID 33558764, 33558766, 35271311]; POLR2L (IntAct/BioGRID) [PMID 26344197, 33558764, 33558766, 33961781]; POLR3A (IntAct/BioGRID) [PMID 22939629, 26344197, 33558764, 33558766, 35271311, 35831314]; POLR3B (IntAct/BioGRID) [PMID 26344197, 33558764, 33558766, 33674783, 35271311, 35831314]; POLR3D (IntAct/BioGRID) [PMID 12391170, 26186194, 26344197, 28514442, 33558764, 33558766 and 3 more]; POLR3E (IntAct/BioGRID) [PMID 26344197, 26496610, 28514442, 33558764, 33558766, 33961781 and 2 more]; POLR3F (IntAct/DIP/BioGRID) [PMID 9171375, 20154270, 21358628, 22939629, 26344197, 33558764 and 3 more]; POLR3G (IntAct/DIP/BioGRID) [PMID 9171375, 20154270, 21358628, 22939629, 26344197, 32296183 and 4 more]; POLR3GL (IntAct/DIP/BioGRID) [PMID 20154270, 21358628, 28514442, 32296183, 33961781, 35271311 and 1 more]; POLR3H (IntAct/BioGRID) [PMID 17643375, 22939629, 26344197, 33558764, 33558766, 33961781 and 1 more]; POLR3K (IntAct/BioGRID) [PMID 26344197, 33558764, 33558766, 33961781]; POU6F2 (IntAct/BioGRID) [PMID 32296183].
POLR3C interacts with PRDM16 (BioGRID) [PMID 32296183]; PRKN (BioGRID) [PMID 35256949]; RANGAP1 (BioGRID) [PMID 26344197]; RBBP8NL (IntAct/BioGRID) [PMID 32296183]; RBPJ (BioGRID) [PMID 36129980]; ROCK1 (IntAct/BioGRID) [PMID 25416956]; ROPN1 (IntAct/BioGRID) [PMID 25416956]; RPN1 (IntAct/BioGRID) [PMID 30021884]; RPP30 (BioGRID) [PMID 35831314]; RSL1D1 (BioGRID) [PMID 22939629]; RYBP (IntAct/BioGRID) [PMID 34316702]; SMARCA4 (BioGRID) [PMID 26344197]; SNRNP40 (BioGRID) [PMID 26344197]; SP100 (IntAct/BioGRID) [PMID 32296183]; STAU1 (BioGRID) [PMID 36232890]; SUB1 (BioGRID) [PMID 26344197]; SUCLG1 (IntAct/BioGRID) [PMID 28514442, 33961781]; TBP (BioGRID) [PMID 9171375, 35271311]; TERF2IP (BioGRID) [PMID 34079125]; TNR (IntAct/BioGRID) [PMID 25416956]; TRAF2 (IntAct/BioGRID) [PMID 32296183]; TRIM27 (IntAct/BioGRID) [PMID 25416956, 32296183]; TRIM67 (BioGRID) [PMID 36215168]; TRMT1L (BioGRID) [PMID 35271311]; UBXN1 (IntAct/BioGRID) [PMID 32296183].
POLR3C interacts with VAX1 (IntAct/BioGRID) [PMID 32296183]; VCP (BioGRID) [PMID 23383273]; VRTN (IntAct/BioGRID) [PMID 32296183]; WIZ (BioGRID) [PMID 35831314]; ZRANB1 (BioGRID) [PMID 35944360].
POLR3C is affected by magnesium(2+) (IntAct) [PMID 14681455, 33558764, 35133940]; zinc(2+) (IntAct) [PMID 14681455, 33558764, 35133940].
POLR3C is in a complex with CRCP (IntAct) [PMID 14681455, 33558764, 35133940]; POLR1C (IntAct) [PMID 14681455, 33558764, 35133940]; POLR1D (IntAct) [PMID 14681455, 33558764, 35133940]; POLR2E (IntAct) [PMID 14681455, 33558764, 35133940]; POLR2F (IntAct) [PMID 14681455, 33558764, 35133940]; POLR2H (IntAct) [PMID 14681455, 33558764, 35133940]; POLR2K (IntAct) [PMID 14681455, 33558764, 35133940]; POLR2L (IntAct) [PMID 14681455, 33558764, 35133940]; POLR3A (IntAct) [PMID 14681455, 33558764, 35133940]; POLR3B (IntAct) [PMID 14681455, 33558764, 35133940]; POLR3D (IntAct) [PMID 14681455, 33558764, 35133940]; POLR3E (IntAct) [PMID 14681455, 33558764, 35133940]; POLR3F (IntAct) [PMID 14681455, 33558764, 35133940]; POLR3G (IntAct) [PMID 14681455, 33558764, 35133940]; POLR3GL (IntAct) [PMID 14681455, 33558764, 35133940]; POLR3H (IntAct) [PMID 14681455, 33558764, 35133940]; POLR3K (IntAct) [PMID 14681455, 33558764, 35133940].